# lipoteichoic acid binding

Organism: Drosophila melanogaster
Source: Gene Ontology annotations
Aspect: molecular function
Evidence codes: IDA direct assay

Binding to lipoteichoic acid.

Genes annotated directly (3):
- Npc2h (Niemann-Pick type C-2h): enables, IDA PMID:22580186
- Npc2e (Niemann-Pick type C-2e): enables, IDA PMID:22580186
- Npc2a (Niemann-Pick type C-2a): enables, IDA PMID:22580186

Identifier: GO:0070891
Parent terms: is a carbohydrate derivative binding
